GO term: calcium, potassium:sodium antiporter activity
Species: Rattus norvegicus
Database: Gene Ontology annotations
Description: Enables the transfer of a solute or solutes from one side of a membrane to the other according to the reaction: Ca2+(in) + K+(in) + Na+(out) = Ca2+(out) + K+(out) + Na+(in).
Identifier: GO:0008273
Parent terms: is a calcium:sodium antiporter activity; is a solute:potassium antiporter activity
Aspect: molecular function
Evidence codes: IBA biological aspect of ancestor; IDA direct assay; IEA electronic annotation; IMP mutant phenotype; ISO sequence orthology; ISS sequence or structural similarity

Genes annotated directly (5):
- Slc24a4 (solute carrier family 24 member 4): enables, IBA; IEA; ISO
- Slc24a5 (solute carrier family 24 member 5): enables, IBA; IEA; ISO
- Slc24a3 (solute carrier family 24 member 3): enables, IDA PMID:11294880; ISS; IBA; IEA; 1 more
- Slc24a2 (solute carrier family 24 member 2): enables, IDA PMID:11342562; IMP PMID:12377762; IBA; ISO
- Slc24a1 (solute carrier family 24 member 1): enables, IEA; ISS; IBA; ISO
